Compounds and their targets, Probes & Drugs
Organism: Homo sapiens
Each line gives the genes, then the name.

BTK (covalent; biochemical pActivity 8.39; cellular pActivity 7.82) -> PD137982
BTK (covalent; biochemical pActivity 8.4) -> PD234695
BTK (covalent; biochemical pActivity 8.4); EGFR (biochemical pActivity 6.47) -> PD225132
BTK (covalent; biochemical pActivity 8.42) -> PD136931
BTK (covalent; biochemical pActivity 8.42); KRAS (cellular pActivity 6.89) -> PD169888
BTK (covalent; biochemical pActivity 8.42; cellular pActivity 8.42) -> PD170004
BTK (covalent; biochemical pActivity 8.43; cellular pActivity 5.91) -> PD169897
BTK (covalent; biochemical pActivity 8.44) -> PD169891
BTK (covalent; biochemical pActivity 8.44; cellular pActivity 8.15) -> PD137749
BTK (covalent; biochemical pActivity 8.46); EGFR (biochemical pActivity 6.47); ITK (biochemical pActivity 7.66) -> PD225120
BTK (covalent; biochemical pActivity 8.46; cellular pActivity 6.77) -> PD169922
BTK (covalent; biochemical pActivity 8.46; cellular pActivity 8.09); EGFR (biochemical pActivity 8.49) -> PD169886
BTK (covalent; biochemical pActivity 8.48; cellular pActivity 7.0) -> PD169918
BTK (covalent; biochemical pActivity 8.48; cellular pActivity 7.37) -> PD169926
BTK (covalent; biochemical pActivity 8.48; cellular pActivity 7.47) -> PD137983
BTK (covalent; biochemical pActivity 8.49) -> PD169938
BTK (covalent; biochemical pActivity 8.49) -> PD234690
BTK (covalent; biochemical pActivity 8.49; cellular pActivity 8.49) -> PD169941
BTK (covalent; biochemical pActivity 8.4; cellular pActivity 7.72); EGFR (cellular pActivity 8.4); KCNH2 (cellular pActivity 6.28) -> PD169851
BTK (covalent; biochemical pActivity 8.52) -> PD234686
BTK (covalent; biochemical pActivity 8.54) -> PD225070
BTK (covalent; biochemical pActivity 8.54) -> PD234694
BTK (covalent; biochemical pActivity 8.55); KCNH2 (covalent) -> PD135405
BTK (covalent; biochemical pActivity 8.57; cellular pActivity 8.18); EGFR (biochemical pActivity 9.2) -> PD169877
BTK (covalent; biochemical pActivity 8.57; cellular pActivity 8.57); EGFR (biochemical pActivity 7.75); TEC (biochemical pActivity 7.89) -> PD235461
BTK (covalent; biochemical pActivity 8.58; cellular pActivity 7.55) -> PD137986
BTK (covalent; biochemical pActivity 8.6) -> PD235116
BTK (covalent; biochemical pActivity 8.64); ERBB4 (biochemical pActivity 7.95) -> PD169929
BTK (covalent; biochemical pActivity 8.64); KCNH2 (covalent; biochemical pActivity 6.59) -> PD135411
BTK (covalent; biochemical pActivity 8.64; cellular pActivity 6.6) -> PD169893
BTK (covalent; biochemical pActivity 8.66) -> PD235099
BTK (covalent; biochemical pActivity 8.66) -> PD235123
BTK (covalent; biochemical pActivity 8.66); EGFR (biochemical pActivity 6.86) -> PD225125
BTK (covalent; biochemical pActivity 8.66); KCNH2 (covalent; biochemical pActivity 5.82) -> PD135403
BTK (covalent; biochemical pActivity 8.68) -> PD234603
BTK (covalent; biochemical pActivity 8.68) -> PD235122
BTK (covalent; biochemical pActivity 8.7) -> PD169928
BTK (covalent; biochemical pActivity 8.7) -> PD234688
BTK (covalent; biochemical pActivity 8.7) -> PD235109
BTK (covalent; biochemical pActivity 8.72) -> PD169939
